tube morphogenesis
Sus scrofa, Gene Ontology annotations

The process in which the anatomical structures of a tube are generated and organized. Epithelial and endothelial tubes transport gases, liquids and cells from one site to another and form the basic structure of many organs and tissues, with tube shape and organization varying from the single-celled excretory organ in Caenorhabditis elegans to the branching trees of the mammalian kidney and insect tracheal system.

Identifier: GO:0035239
Parent terms: is a anatomical structure morphogenesis; part of tube development
Child terms with annotated genes: tube formation (31); blood vessel morphogenesis (170); digestive tract morphogenesis (16); semicircular canal morphogenesis (2); branching morphogenesis of an epithelial tube (32); cloacal septation (1); epithelial tube morphogenesis (83)
Aspect: biological process
Evidence codes: IEA electronic annotation

Genes annotated directly (1):
- LAMA1 (laminin subunit alpha 1): involved in, IEA

Further genes annotated to more specific terms (238):
A0A5G2QHX1, ACKR3, ACVRL1, ADGRA2, ADM, ADM2, ADTRP, AGGF1, AMOT, AMOTL1, AMOTL2, ANG, ANGPT1, ANGPT2, ANGPTL3, APLNR, APOLD1, ASB2, ATOH8, BMP4, BMP7, CALCRL, CCDC40, CCM2, CCM2L,
CCN3, CD34, CD93, CDH13, CELSR1, CFC1, CHRD, CLEC14A, COL18A1, COL4A1, CTNNB1, CTSH, CTSZ, CUL7, CYP1B1, DAB2IP, DACT1, DEAF1, DLL1, DLL4, DNAAF1, DVL1, DVL2, E2F7, E2F8,
EDN1, EDN2, EDNRA, EFEMP2, EFNB2, EGF, EGFL7, EGFL8, EHD4, EIF2AK3, EMCN, ENG, EPGN, EPHA2, EPHB1, EPHB2, EPHB3, EPHB4, FBN1, FGF1, FGF10, FLT1, FLT4, FOXD1, FOXF1,
FOXH1, FOXN1, FUZ, GAB1, GATA3, GATA4, GDF2, GDNF, GJA5, GLMN, GPLD1, GPR15, GPR15LG, GREM1, HAS2, HES1, HES5, HEY1, HEY2, HOXA1, HOXA3, HOXA7, HOXB13, HOXB3, HPSE,
HS3ST3A1, HS3ST3B1, I3LUB6, ID2, IGFBP7, IHH, IL18, IRX1, IRX2, IRX3, ITGA2B, ITGA5, ITGAV, ITGB1, JAG1, JAM3, JMJD6, KDR, KIF26B, LEP, LEPR, LGR4, LHX1, LOC106504268, LOX,
LOXL2, LRP2, LRP5, ME3, MED1, MEF2C, MEIS3, MESP1, MET, MIA3, MICALL1, MINAR2, MKS1, MMP14, MMRN2, MTHFD1L, MYH9, MYLK, NAXE, NCL, NDNF, NIPBL, NKX2-1, NOTCH1, NOX1,
NPHP3, NPPC, NPR2, NRARP, NRCAM, NRP1, NRP2, OSR1, OTULIN, PANK2, PAX2, PAXIP1, PDCL3, PDGFRA, PDGFRB, PERCC1, PERP, PGF, PHACTR4, PIK3R3, PKD1, PKD2, PKNOX1, PLXNB2, PLXND1,
PRICKLE1, PROX1, PTK2B, PTPRB, RALA, RAMP1, RAMP2, RASA1, RASIP1, RECK, ROBO1, ROBO4, RSPO3, S1PR1, SAT1, SCG2, SCRIB, SDCCAG8, SEMA3E, SEMA4C, SERPINE1, SFRP2, SFRP5, SIX2, SLC31A1,
SLIT2, SMAD7, SMO, SOX10, SOX11, SOX17, SOX18, SOX4, SOX9, SPARC, SPRED1, SRF, STRA6, SYK, TBX20, TBX4, TCF21, TEK, TFAP2B, TGFB1, TGFBI, TGFBR1, TGFBR2, THBS1, TIE1,
TMEM201, TMEM59L, TRAF6, VANGL2, VASP, VEGFA, VEGFB, VEGFC, VEGFD, WNK4, WNT11, WT1, YWHAZ
